GO term: viral transcription
Species: Xenopus laevis
Database: Gene Ontology annotations
Description: The process by which a viral genome, or part of a viral genome, is transcribed within the host cell.
Identifier: GO:0019083
Parent terms: is a viral process; part of viral gene expression
Aspect: biological process
Evidence codes: ISS sequence or structural similarity

Genes annotated directly (1):
- gtf2b.L (general transcription factor 2B L homeolog): acts upstream of or within, ISS
